Organism: Homo sapiens
Source: Harmonizome dataset COMPARTMENTS Text-mining Protein Localization Evidence Scores
Set type: cellular component
Association: protein-cellular component associations from automated text-mining of biomedical literature
Measurement: association by text-mining

Genes (31):
HECA, GRIA4, GRIA1, CD14, DUOXA1, MAP1A, LPIN1, NRGN, GRM4, DDR1, GRIK1, KCNC1, ITGA3, GRM2, HNRNPA2B1, MAP2, CYTH1, WNT5A, OLIG2, CD163, CD34, GRM5, GRM1, SDF4, CTSC,
MAG, CTTN, ADA, HNRNPDL, HNRNPC, CD5

Gene set: dendrite cytoplasm
All of the contents of a dendrite, excluding the surrounding plasma membrane. (Gene Ontology, GO_0032839)
